# transaminase activity

Organism: Xenopus tropicalis
Source: Gene Ontology annotations
Aspect: molecular function
Evidence codes: IBA biological aspect of ancestor; IEA electronic annotation

Catalysis of the transfer of an amino group to an acceptor, usually a 2-oxo acid.

Genes annotated directly (1):
- accs (1-aminocyclopropane-1-carboxylate synthase homolog (inactive)): enables, IBA

Genes annotated directly: enables, IEA (7):
- aadat (aminoadipate aminotransferase)
- agxt (alanine--glyoxylate and serine-- pyruvate aminotransferase)
- got1 (glutamic-oxaloacetic transaminase 1)
- gpt (glutamic-pyruvate transaminase (alanine aminotransferase))
- gpt2 (glutamic-pyruvate transaminase (alanine aminotransferase) 2)
- oat (ornithine aminotransferase)
- tat (tyrosine aminotransferase)

Further genes annotated to more specific terms (12):
- abat (4-aminobutyrate aminotransferase)
- agxt2 (alanine--glyoxylate aminotransferase 2)
- bcat1 (branched chain amino-acid transaminase 1, cytosolic)
- bcat2 (branched chain amino-acid transaminase 2, mitochondrial)
- cisd1 (CDGSH iron sulfur domain 1)
- gfpt1 (glutamine--fructose-6-phosphate transaminase 1)
- gfpt2 (glutamine-fructose-6-phosphate transaminase 2)
- got2 (glutamic-oxaloacetic transaminase 2)
- kyat1 (kynurenine aminotransferase 1)
- kyat3 (kynurenine aminotransferase 3)
- mgat4a (alpha-1,3-mannosyl-glycoprotein 4-beta-N-acetylglucosaminyltransferase A)
- psat1 (phosphoserine aminotransferase 1)

Identifier: GO:0008483
Synonyms: aminotransferase activity
Parent terms: is a transferase activity, transferring nitrogenous groups
Child terms with annotated genes: L-ornithine transaminase activity (1); O-phospho-L-serine:2-oxoglutarate transaminase activity (1); L-kynurenine:2-oxoglutarate transaminase activity (3); 4-aminobutyrate:2-oxoglutarate transaminase activity (1); (S)-3-amino-2-methylpropionate:2-oxoglutarate transaminase activity (1); (R)-3-amino-2-methylpropionate:pyruvate transaminase activity (1); L-kynurenine:glyoxylate transaminase activity (2); L-2-aminoadipate:2-oxoglutarate transaminase activity (1); amino acid transaminase activity (15)
